GO term: site of DNA damage
Species: Candidozyma auris
Database: Gene Ontology annotations
Description: A region of a chromosome at which DNA damage has occurred. DNA damage signaling and repair proteins accumulate at the lesion to respond to the damage and repair the DNA to form a continuous DNA helix.
Identifier: GO:0090734
Parent terms: is a cellular anatomical structure; part of chromosome
Child terms with annotated genes: site of double-strand break (26)
Aspect: cellular component
Evidence codes: IEA electronic annotation

Genes annotated directly (1):
- B9J08_001644: located in, IEA

Further genes annotated to more specific terms (25):
- B9J08_000412
- B9J08_000488
- B9J08_000499
- B9J08_000907
- B9J08_001236
- B9J08_001675
- B9J08_002051
- B9J08_002197
- B9J08_002569
- B9J08_002675
- B9J08_002794
- B9J08_002875
- B9J08_003761
- B9J08_003814
- B9J08_003855
- B9J08_004166
- B9J08_004568
- B9J08_004578
- B9J08_004791
- B9J08_005145
- B9J08_005241
- B9J08_005411
- B9J08_005515
- MEC3 (Mec3p)
- RAD51 (recombinase RAD51)
